microRNA: gga-miR-6576-5p
Species: Gallus gallus
Database: miRDB v6.0
Method: targets predicted by MirTarget, scored from 50 to 100; a score above 80 is most likely real

Predicted targets, score 80 to 90 (40):
- ACSL4 (acyl-CoA synthetase long chain family member 4)
- ADGRF5 (adhesion G protein-coupled receptor F5)
- AFF3 (AF4/FMR2 family member 3)
- BBS5 (Bardet-Biedl syndrome 5)
- BZW1 (basic leucine zipper and W2 domains 1)
- CCNA2 (cyclin A2)
- CST7 (cystatin F)
- DACH1 (dachshund family transcription factor 1)
- DCBLD2 (discoidin, CUB and LCCL domain containing 2)
- DGKB (diacylglycerol kinase beta)
- DHX32 (DEAH-box helicase 32 (putative))
- DOCK4 (dedicator of cytokinesis 4)
- ELK4 (ELK4, ETS transcription factor)
- EPB41L4B (erythrocyte membrane protein band 4.1 like 4B)
- FRYL (FRY like transcription coactivator)
- GIPC2 (GIPC PDZ domain containing family member 2)
- INAFM2 (InaF motif containing 2)
- IRS2 (insulin receptor substrate 2)
- LDLRAD4 (low density lipoprotein receptor class A domain containing 4)
- LIPG (lipase G, endothelial type)
- LOC421195 (protocadherin Fat 4-like)
- LVRN (laeverin)
- MFSD1 (major facilitator superfamily domain containing 1)
- MKL2 (MKL1/myocardin like 2)
- MPP1 (membrane palmitoylated protein 1)
- NBEA (neurobeachin)
- NEUROD1 (neuronal differentiation 1)
- NMBR (neuromedin B receptor)
- OVS4B (ovostatin 4B)
- PCYT1B (phosphate cytidylyltransferase 1, choline, beta)
- SH3D19 (SH3 domain containing 19)
- SLC4A4 (solute carrier family 4 member 4)
- ST13 (ST13 Hsp70 interacting protein)
- STRBP (spermatid perinuclear RNA binding protein)
- TASOR (transcription activation suppressor)
- THSD4 (thrombospondin type 1 domain containing 4)
- TMEM231 (transmembrane protein 231)
- TPK1 (thiamin pyrophosphokinase 1)
- UBE2H (ubiquitin conjugating enzyme E2 H)
- VPS33A (VPS33A core subunit of CORVET and HOPS)

Predicted targets, score 90 to 100 (6):
SMG7, ARHGDIA, NUF2, RNASEH2B, C4orf33, AIM1

Transcript models since retired from RefSeq, score 80 or more (31):
XM_004945071, XM_015275234, XM_015276405, XM_015276406, XM_015276407, XM_015276408, XM_015276409, XM_015276666, XM_015277523, XM_015277530, XM_015278610, XM_015278612, XM_015278614, XM_015279424, XM_015281876, XM_015281877, XM_015281879, XM_015281938, XM_015282958, XM_015284542, XM_015285166, XM_015285167, XM_015285499, XM_015285500, XM_015285501,
XM_015286509, XM_015286928, XM_015293396, XM_015294274, XM_015294275, XM_015296049
